Transcription factor: ZNF22 (zinc finger protein 22)
Species: Homo sapiens
Database: ChEA3 tissue library, circulatory
Content: genes co-expressed with the factor in samples of this tissue

Co-expressed genes (300):
BCL10 ZBTB14 ICA1 LBR EPHX4 DDX52 MYCT1 KSR2 MARCKS ASGR1 IL1RAPL1 RP11-722G7.1 GIPC2 RNF2 LRRC70 SERPINB9 PUS7 CEP41 RAPGEF4 GOLPH3L ERC2 CPPED1 C6orf62 C18orf54 TUBBP1
VSIG10 SET ETV6 C2orf68 NHSL1 TEX15 MAT2B UBE2G1 ATF6 ADAM17 RP11-179A10.2 TDRD12 CCNJ LIX1L FKBP1C TGIF2 TRIM59 GIMAP2 ZYG11A NUDT19 DNAJB5P1 MOBP DEDD DNMT3A ATP8A2
HERPUD2 FOLH1 TMPPE RP11-643G16.4 MIXL1 AC005176.2 RP11-791G16.2 FAM74A4 PRKX ZNF286B DLX6 SLC7A9 ADNP KCNJ16 HOXA3 CRIPTO3 GABPB1 ZNF280B SAMD5 CARD8 PLAG1 ZBTB18 RP11-24B13.2 CTC-359D24.3 NOL4L
GABBR2 CDKAL1 SHISA2 TOMM22 SMU1 LYRM1 USP27X RIN2 POLD3 YY1 CNOT7 PLEKHF2 B3GNT7 TBX6 SPATA4 ZBTB8A FAM110D KLK11 ITPRIPL1 LRRC8C ZC3HAV1 STK31 FAM76A PCDHA5 ANKRD46
CLEC1A CNOT9 ABC7-42418200C9.1 CASKIN1 GEMIN6 METTL2A NOS2P3 MTA2 RHOXF2B LIN52 TRMT10A FANCD2 PYURF CNTD1 NUTF2 POU2F3 NR6A1 FAM171B NRAS CTNNB1 BSND PAN3 SLC25A34 C17orf75 DCAF12
FKBP9P1 PAK1IP1 AARS1P1 ABC12-47043100G14.2 ABHD17AP7 AC003958.6 AC004062.2 AC004866.1 AC005040.3 AC005042.1 AC005176.1 AC005176.3 AC005178.1 AC005626.3 AC005741.2 AC005777.3 AC005794.1 AC006070.12 AC006133.7 AC006328.1 AC006328.9 AC006335.10 AC006390.4 AC006499.9 AC007115.3
AC007322.1 AC007322.3 AC007322.5 AC007742.3 AC007967.2 AC007967.4 AC008622.1 AC008641.1 AC008984.7 AC009161.1 LINC03052 AC009237.6 AC009477.7 AC009480.4 AC009491.1 AC009892.2 AC009947.5 AC009969.1 AC010086.5 AC010141.1 AC010141.6 AC010141.8 AC010154.2 AC010518.2 AC010518.3
AC011233.2 AC011380.1 AC012005.2 AC012075.1 AC012363.1 AC013410.2 AC013442.1 AC015818.6 AC016734.1 AC018696.4 AC018880.1 AC018902.1 AC019185.3 AC022210.1 AC023274.4 AC023274.6 AC024082.3 AC026449.1 AC027124.2 AC027124.3 AC053503.2 AC055866.1 AC062016.3 AC063956.1 AC063956.2
AC068287.1 AC069499.1 AC073130.2 AC073464.6 AC078974.2 AC087499.8 AC087651.1 AC090955.5 AC091069.1 AC091304.1 AC092170.1 AC092601.1 AC092628.3 AC097463.2 AC097499.2 AC098784.1 AC103563.3 AC103563.6 AC104581.1 AC105009.1 AC106901.1 AC112719.1 AC114755.2 AC126407.1 AC127391.3
AC133104.2 AC136616.3 AC137675.1 AC138623.1 AC171558.2 ADAM20P3 AF196972.10 AF228730.5 AF238380.8 AGPAT5P1 AL031601.4 AL049872.1 AL135842.1 AL138751.1 AL158839.1 AL162426.1 AL356135.1 AL591704.7 AL645922.1 AP000244.11 AP000350.8 AP000567.27 AP000648.3 AP000705.6 AP000859.4
AP001506.1 AP001888.1 AP006294.2 AP1B1P2 APOOP3 ARAFP1 ARAFP2 ARAFP3 ARL2BPP7 ARL2BPP8 ARL5AP1 ATP5MC1P8 ATP6V0E1P4 B3GNT2P1 BCRP9 BNIP3P31 BOD1P2 BOLA3P1 BPY2DP BRD9P1 BRK1P2 BRWD1P1 BRWD1P2 BTBD7P2 BTG4P1
BUB1P1 C1QL1P1 CDRT15P5 C2orf69P4 CALML5 CDY12P CDY13P CDY14P CDY15P CDY17P CDY19P CDY1B CDY23P CDY2B CDY5P CDY8P CDY9P CEND1P1 CFTRP3 CH17-132F21.4 CH17-184J24.2 CH17-184J24.3 CH17-184J24.4 CH17-184J24.5 CH17-212P11.6
